Set: CI-1
Species: Homo sapiens
Database: Harmonizome dataset Klijn et al., Nat. Biotechnol., 2015 Cell Line Gene Expression Profiles
Description: cell line derived from haematopoietic_and_lymphoid_tissue (Cancer Cell Line Encyclopedia)
Set type: cell line
Association: gene-cell line associations by differential expression of gene across cell lines
Measurement: gene expression by RNA-seq

High expression (1641):
TCEA1, BFSP2, MED10, GPN2, MRPL36, KLLN, MED6, ESCO2, MEIG1, LSM6, TTC9C, KBTBD8, SLX1A, SLX1A-SULT1A3, GON7, DENND10P1, SRSF3, TLR1, NDUFS6, STPG4, MIR3618, PPP1R8, MITD1, SULT1A3, VAMP1,
TP53, FABP5, ACTR2, PLRG1, ACTR3, LPXN, RFC3, HNRNPC, MIR3653, LOC100507250, SNORD125, CORO1A, WRAP53, NAGK, TSPOAP1-AS1, LOC642441, SEPSECS-DT, UBC, DNAJC8, ZNF487, FAM111B, MIP, NEK8, H2BC13, ANP32AP1,
KIF22, EIF5AL1, HLA-DMB, CCDC74A, DNAJC17, FASTKD3, H2AC12, COMMD8, DDX39A, TIGD4, POC5, MORC2-AS1, LOC440600, RNF5P1, LOC100287329, STK17B, WBP4, HMGA1P8, EXOSC1, ATXN10, GTF2IRD2P1, NUP88, TOP1P1, HNRNPCL1, LOC649330,
SDE2, CCDC13, ATPSCKMT, SLU7, RCBTB2, CIMIP2B, HMMR, LOC100128164, SRSF10, ASMTL-AS1, LCP1, FLJ13224, ASMTL, RAD51, SMG1P1, RAP1A, SLIRP-OT1, EWSR1, SMG1P2, YAF2, SNORD118, RB1, EED, PPP2CA, FEN1,
SENP8, SPC25, MCM5, NSMCE3, LOC100506804, HELLS, TXNL4B, LOC256880, SEPTIN6, RRP8, THAP9, YTHDC1, SKP1P2, MIR3655, FOXN2, SNORA50A, GLIDR, SNW1, AKIRIN2, PSMB8, LOC730257, CNOT9, FBXO16, HMCES, SERPINB9,
MED18, SCARNA22, RAN, LYSMD2, SMAP2, YJU2, LOC554249, RN7SL1, H2AZ1, SNORA65, AKAP17A, MRPS18C, PDCD6, BOLA2B, CD27, TCEANC, NSUN5, ACRV1, PPP1R7, LMNB1, MIR630, CENPM, FBXO33, ANP32CP, CC2D2B,
ELF1, CFL1P1, PIPSL, MED26, NDUFA12, CCNG2, INO80E, MCUB, SPATA9, ROCK1P1, RAD51B, KIF2C, FLJ21408, CDC40, H2AC20, H2AC17, LOC100506321, RAD9B, TZMP1, ARL14EP, SLBP, RWDD4, LOC100507670, TSGA10, MIR4700,
PSMB9, HLA-E, SARNP, RAP1B, ASF1B, CPNE5, MAP2K6, SIRT6, ZNF318, C12orf60, BCAS4, ELP3, NSUN2, CCT5, H4C3, NFKBID, HNRNPA3P1, CWC27, ZBED1, FAM186B, RMI2, STX5, CARD8-AS1, CCDC12, LYRM7,
CD27-AS1, IK, RUMY4, FBXO48, RBM14, TRAIP, UBR7, SNORD103B, LOC285819, MIR3651, FAM81A, MIR4737, GTSE1-DT, NOL7, PSME1, LOC100506713, ACADM, ABI1, SHLD1, PPP3CA-DT, MLH1, MAK, DCAF13P3, NUDT4B, INPP5K,
LOC100507306, WASH7P, CCDC69, FGF7P3, LOC100506248, SPCS2P4, YARS1, SUGP1, TSLIG2, ZNF26, DRC10, MBLAC1, MIR4258, MAGOH, PA2G4P4, NRL, YWHAH-AS1, PTTG1, ZNF563, CATSPERD, TAF9, MGC16142, ARRDC3-AS1, C4orf46, SNORA84,
PPP1R35, EXOSC5, SP140, PDE6D, ERVK3-1, H3-5, USP30-AS1, LOC401127, BORCS6, GUSBP4, DENND10, MIR943, CIMIP7, SRP54, METAP2, RPL13AP5, RAET1K, THG1L, LOC100652972, NFKB1, SNORD67, RPL3, LOC100507462, UBE2I, ANAPC10,
DBIL5P, GIT2, MRPS18A, ANKRD44, KLF10, TERF2IP, RBX1, CATSPER3, SNORA53, LOC100130172, SUPT4H1, RPIA, MCM6, CEP43, PPP5D1P, IRF2, MTRF1L, LIPE, IDH3A, LINC00115, HAUS1, ARHGDIB, MED31, NXF1, ANP32A,
SMG1P5, SCARNA10, IDH1-AS1, MIR4271, NOL12, MRPS31, ERI1, RNA28S5, LOC646626, CCDC122, POLE3, ZNF763, ZBED5-AS1, PPP6C, GEMIN2, LOC644936, FCRLB, PEX39, PPP2R5C, MIR3661, HMGA1P4, TERF2, ZNF490, UBE2G1, DBI,
EPS15L1, MZT2A, CCNA2, TRIM26, MEGF11, GPN3, HNRNPM, PMS2P2, C21orf91-OT1, SDHD, STX18, RPL23AP7, TNFAIP8, RPS17, PSME2, BNIP2, ZNF684, NAA38, MIR423, KATNA1, C2orf76, SNAP23, SNORD89, FUS, TEC,
EXOC3, PMS2P4, TFAM, MAX, SUMO1P3, PPID, H2BC7, POLR1E, STARD5, ZNF267, EAF2, COPS4, MIR1227, FAS, VCPIP1, ZNG1B, TP53TG5, FAM107B, PPP1R2B, KTI12, RUMY2, TFB1M, CCM2, IFT57, GDI2,
TCHP, DMC1, EXOSC9, NOXRED1, C6orf52, TOMM20L, ODC1, LRRC40, C9orf43, TOP1, LRRC34, LRR1, DCK, C11orf65, LOC100130856, TSLIG1, ASAH2B, TRAPPC2, ZCCHC10, PSMD9, AFTPH, TRA2B, MICOS10, MRPL39, ACYP2,
ZBTB32, HNRNPU, MCM2, PARGP1, MIR4746, INIP, DUSP11, PUS10, GRHPR, CCZ1, ATP6V0D1, DNAJC9-AS1, HIGD1B, EIF3IP1, CNTRL, ATG3, NPIPB11, RAMAC, RAB8A, IDI2-AS1, SMG1P3, CD22, MMAA, L2HGDH, ZBTB3,
LIN52, EHD1, RFC2, DAAM1, LOC727896, STX18-AS1, GGNBP2, THOC3, GTF2H2C, H4C5, PROX2, PIK3AP1, LOC100293704, FAM241A, RSPH9, ZNF296, POTEJ, PHF5A, FRG1, CHIC2, GTPBP6, RUMY1, RPL35, CDCA8, BTG1,
SKA1, TWF2, TRA2A, ZFAND4, SEPTIN1, SRF, NDUFAF4, ETFBKMT, RPA2, TAF15, C1D, ATP6V1H, EFCAB5, DLST, POTEI, RRN3P3, SGF29, TMEM81, ZRSR2, MRPL4, ZNG1A, H2BC17, UBXN11, MPC1, MDS2,
LDLRAD4, C1orf50, TBR1, TNFSF9, MAP3K8, RAD17, MYO9A, LIPT1, SNORD103A, MAPRE2, SLC71A3P, LTB, LOC100129216, FIP1L1, UBAC2-AS1, S1PR2, HELQ, ASF1A, CRLF3, BCL6, H3-3A, ZNF442, MIR3153, CNOT10, MCTP1,
LOC728613, ETS1, PPHLN1, ZNF101, UBL7-DT, RPS23, LOC100130950, LOC401010, C2orf42, LOC648771, SRP54-AS1, GTF2E1, HMGN2P46, MIR1306, BLM, CD83, MORN1, C2orf81, MIR4723, HCLS1, HASPIN, HLA-DOB, THAP2, SCIMP, MIR1204,
LINC01560, NIN, DDX11-AS1, SCARNA17, GTF2B, DTNBP1, TIMM23B, TRAPPC2B, MIR4426, LOC100130746, PSMB8-AS1, PMCH, APLF, C10orf143, CDKL3, SAXO4, CHAC2, SWAP70, IL16, ARMH3, TRANK1, ZEB1-AS1, STK4, NEK2, SOWAHD,
SART3, PTPN18, LINC01816, PCLAF, ARHGEF3, H4C16, HPF1, ZNF84, REL, KIF9-AS1, LOC729162, TAS2R19, CCDC167, NSL1, SCARNA9, LOC100291105, MTMR6, LOC400099, LOC390937, NCAPG, LOC143188, SUZ12, CMA1, SMIM14, SLC7A5P1,
MIR4741, ANKRD33B, AFG1L, LOC100506379, ANGPTL6, MRPL42P5, LPIN1, MIS12, SF3A3, LOC100132272, SNORA69, GEMIN8, TEFM, DYNC1LI1, FARS2, MND1, DNAAF10, RBM15, REM2, WDR41, CLEC4A, ZNF547, OAZ1, RPL21, RPL23P8,
PPWD1, ALKBH1, ATP5IF1, PSMG4, LOC100335030, PGM5P2, LOC100133315, ZNF280C, LOC642361, PBX4, C9orf85, CEP57L1, ARHGAP11B, SLC25A38, STK11IP, MTRR, CIRSR, VRK1, PSPC1, ELP6, RAB8B, GTF2F1, LDHAL6A, FBXL12, RNF34,
LSM10, CEP57, LACC1, CKS2, POPDC2, ZNF653, SMNDC1, LAGE3P1, LOC100132352, LOC389765, ACRBP, SLC71A2, ABCA15P, TMEM217, BABAM1, DLG2, ELL3, EIF4A3, PRPSAP2, NAPA-AS1, TMEM183BP, HNRNPR, SPATA24, SNRPA1, CHEK1,
KIFC1, PTPRCAP, UTP3, LOC344967, TAF1A-AS1, LOC100506551, CREM, RRM2, LOC100505870, ST20, SCARNA2, UTP6, SNRPC, CD74, DEPDC4, ST20-AS1, PAOX, MIR761, RPP30, RBM38, DCTN1-AS1, ZNF608, PARN, INTS6-AS1, OGFOD1,
MIR590, EFCAB12, CYTH1, ZFAT-AS1, FBXO5, SYF2, SNRPD3, ACYP1, WAPL, PRPS2, RPS9, LNPEP, PMAIP1, HCG27, EGR2, PNRC1, FAM87B, NPIPB5, SNX2, HMGN2, ZBTB49, HAT1, PPM1K, AP4S1, IRF3,
LOC100131655, IL10RB-DT, CFAP20, EIF3CL, LRGUK, MYO1E, POLN, POLR3C, DCAF12, KCNN3, ULK4, VPS29, SLC2A5, PSMB10, ERH, SHOC2, STK38, SELENOF, CXCR5, ZBTB11, MAGOHB, UCP3, MIS18BP1, RFX3, USP50,
CLEC2D, RFTN1, ENTPD1-AS1, SCFD2, LOC100294145, MYO1G, LINC01011, SNORA7A, RNF138P1, MOB3A, RTN4IP1, FNBP1, STAG3L3, SNX17, PAIP2, WHAMMP1, STX7, PSMA5, NEIL1, GCH1, SNORA66, ARL3, C3orf38, PGGT1B, CAPZA1,
GPHRA, LOC341056, SNORD69, CASP3, MIR3656, CCNT2-AS1, ZNHIT3, H3C2, H2AC7, TRAF3IP3, MIR4667, ZNF674, GHITM, RPUSD2, MIR1292, TIMM10, BRK1, TMEM70, EBLN3P, E2F8, ZNF253, ANKRD13A, DNAJA2, HARBI1, GCSAM,
PKD2L2, EFCAB11, DHFR, DUT, NPAT, PVRIG, NPFF, NKAPP1, GLRX3, CHST5, GGA2, UBA52, LOC100507634, CKS1B, MIR3940, LOC100507412, TRIM69, MBNL1, FSIP1, PMS2P5, RPS4X, CUL3, NDC80, LOC100129534, BACH2,
STRBP, CGRRF1, PPIL6, PTEN, RABL2B, LIN54, YBX3P1, SNORD4A, NUP37, GTF2H2C_2, SNX31, EPCIP-AS1, ZNG1F, PAG1, DNMBP, ZNF19, PBK, GALR2, FDFT1, LOC100129033, DENND6B, TTC21A, IL4R, PRPF18, CLDND2,
GTPBP1, SLC9B1, GTF2H2, CWC22, NLRC3, RNGTT, LOC643770, SCAMP1-AS1, TMEM107, FCMR, DAZAP1, CATSPERH, ELL, B9D2, ZHX2, MBD4, USP27X-DT, RPEL1, UBE2MP1, ZNF658, SSBP2, WDR38, P2RX5, SMC6, ACSBG2,
PNLDC1, PRDM2, DCUN1D1, HIC1, ZNF383, KLRG1, UBE2D3, RASGRP1, HSDL2, H2BC20P, UNC119B, NFATC1, RPS11, RN7SL2, CEP19, CDCA7, ZKSCAN4, ISY1-RAB43, CDKN2D, ARHGAP19, DNMBP-AS1, UFSP1, HNRNPK, LINC00324, ITGB7,
TIFA, CYB5R4, LYN, SEPTIN7, PDCL3, TMEM131L, ORC6, MRPL45P2, RPL22L1, TCP11L2, PITPNC1, MTMR14, NCBP1, TMC3, FAM161B, ZNF709, RIBC1, TRMT10A, WDR76, TPI1P2, ANXA2R, HVCN1, N4BP2L1, KIF4B, DCAF4L1,
PP2D1, ISY1, NDUFA6-DT, EIF2B1, WBP11P1, SNORA71B, MRPS6, MIR564, LOC100130157, DDX6, DRG1, SNORA68, RPS16, IDNK, CDK5R1, UIMC1, TBP, AP4B1-AS1, HLA-G, MOB1A, CHADL, HLA-DMA, CBLB, NCOA3, GMEB1,
H1-4, DCTPP1, LOC400927, TSTD3P, ACAP1, LRRK1, MORF4L1, MIR4720, DNAJC7, RNF19B, WHAMM, RASSF1, AKNA, NUDC, MAP1LC3B2, SS18L2, TBPL1, CD79A, DARS1, MARCHF1, AIP, RPS10P7, ETV3L, RPF1, ERO1B,
SAMHD1, PSMC6, KIN, PARP11, ZNF622, LOC100506286, CCT8, UBXN1, ZC3H8, CCDC50, IRF1, PSPN, POLR1C, SAMD15, UBE2A, ZCCHC7, TFEB, USP6, ATE1OSP, ASPHD2, HSPA14, GLRX2, SAXO6, POMP, KHDRBS1,
MCMBP, C8orf44, CATSPER2P1, CFAP43, LIMD2, GPATCH11, CFAP58, SPACDR, HIP1R, GINS2, H3C4, PRIM1, ZNF671, WAS, PLXNC1, SNORA44, LOC441242, ZNF252P-AS1, C1orf162, PLCG2, ANKRD42, SNRPD1, SNORD100, OSBPL11, CD72,
STK4-DT, SAMM50, GPATCH2, RNU7-1, DLG5-AS1, HMGB2, TIAM2, UGP2, FOXP3, REP15, PIK3CA, ITGAL, PTCD2, CFAP418, HS2ST1, RIOK3, UQCRHL, LOC644656, IQCB1, ELOF1, CTRL, LINC01134, PRPF3, CSNK2A3, SCARNA15,
TSC22D3, STIM2, COMMD1, MIR4742, YBX1, SNORD42A, CARINH, PTENP1, DHRS7B, BCL2A1, SLC60A1, PTPN6, CPSF3, IDI1, CFAP221, TLR6, ZNF837, PLCD1, DNMT1, RASGRP3, MIR1178, LOC100287015, LOC100134368, FLJ37201, PSMD14,
LAPTM5, NACA2, ABT1, NUDCD2, MIR548D1, RHEBL1, ATP5PO, TXK, TAF1L, ZSWIM3, STK26, POLR1H, TRMT1L, IMMP1L, UBE2E1, CAMKMT, MBD2, MYBL1, RTRAF, HCST, MYBPC3, PDE12, MIR548AA1, ARHGAP19-SLIT1, NPIPB4,
CDC42SE2, HSDL2-AS1, ATP5PB, FHIT, CSRNP1, RAB14, LOC100652758, CDKN2AIP, TEX9, BORCS7, CEPT1, TRIM34, RPL19P12, BNIP1, CNNM3-DT, SEPHS2, CEP83-DT, RAC2, NUDT21, UBL5, PXK, MTFR2, ABHD1, PNRC2, RAB30,
LOC100288842, TNFRSF13C, TMED6, SPCS2, BORCS8-MEF2B, CCNDBP1, ZNF586, MEF2B, GINS4, MIR600, HADH, MIR3682, PIH1D2, ARPC4-TTLL3, SUGT1P3, RASSF2, FKBP5, SRSF7, BCL7A, POTEKP, AURKC, MED30, MIDEAS, C21orf91, EIF5B,
KRABD4, PEX16, H3P6, LEKR1, CASP9, HNRNPA2B1, RPL10A, SAP18, PQBP1, CSTF3, NAPA, C18ORF21, MIR4707, PRMT1, FAM76B, ATP2B1-AS1, ZNF430, GRB2, EXOSC8, RBM27, SRP14-DT, MTF2, DNAJC12, BMF, ISG20,
EIF5A, PRKAR2A-AS1, GCNA, GCSHP3, TAS2R20, RILPL2, FKBPL, LOC283788, MRPL46, DNAH6, SOCS1, SNORD62B, GMFG, NUFIP1, POLR2D, LOC648987, SFI1, TTC16, SNORA48, PFDN6, WDR4, NUP210L, THAP1, MSL3, ARFIP1,
HAUS8, ICOSLG, MIR2110, LOC100289361, FAM86FP, CBR4, MIR3654, RBM3, NUMB, METTL14, PHF11, RSPH1, SIRT4, SNORD43, CCT6B, STX17-AS1, CCT6A2P, CCDC28A, CEND1, LOC100287497, ELP4, UTP4, RP2, CENPC, TAF12,
BPNT1, ZNF14, OSTF1, NRG4, RPA3, SUV39H1, WTAP, ESD, TOB1-AS1, CEP128, STARD7-AS1, HSD17B6, SEMA4D, SNORA62, ETV2, FMC1, CCDC81, POLR3K, USP3-AS1, RACGAP1, ITSN2, ZNF322, BCDIN3D-AS1, SMC3, TAPT1,
GABARAPL2, UST, CCDC162P, MIR922, ZNF599, TBX21, TMA7, TENT2, BATF3, DHRSX, LRRC37A2, LOC100508329, CNOT8, TMEM116, TAPT1-AS1, VCPKMT, LOC645405, MAP3K5, RPL18A, ADD3-AS1, STAMBPL1, ADCY10, NDUFB8, WHAMMP3, ZNHIT6,
FAM76A, COX14, SH2B2, CSNK2B, MIR4658, GK, UTP11, APOM, PIP4K2A, NOC4L, RABGAP1L, ZUP1, RNF4, TTC39C, XRCC4, OSGEP, HIGD2A, RPS5, MIR1226, SSH2, ZNF174, CRYGS, WDR33, FABP6, BCAS2,
PLEKHA2, TCP10L, INPP5B, MCM3, C19orf73, RPS15AP10, TMEM38A, MIR4685, MIR4750, LOC100130987, C11orf58, TMEM243, MRPL48, SLC25A20, FUT2BP, FANCD2OS, MCCD1, TLR9, UBE2J1, APAF1, SP110, SNORA3A, SAP30, INAFM1, PDCD4-AS1,
FLVCR1-DT, RYBP, CORT, FBXO36, PATL2, RPL11, LPAR5, NAT1, HTT, SGPP1, C3orf49, PDHB, TTC19, MIR877, SMG7-AS1, HDIP1, ARID1B, STKLD1, PLEKHF2, TAOK3, RTCA-AS1, MYO1F, ME2, HP11026, NRF1,
CLUL1, LINC-PINT, ERICH6, DNAJB7, NASP, MIR632, HSD17B7, LOC100505932, ZNF557, TP73, MIR1909, IZUMO4, RND1, LRIF1, STAT5A, PSMC1, CCP110, EXOSC7, SWSAP1, GPCPD1, R3HCC1L, KLHL26, UXT-AS1, RFXAP, TRIM78P,
RMRP, LOC100506922, SNRPG, DUSP2, DENND4A, NGDN, LPP-AS2, PIN4P1, CCDC32, CGGBP1, PAN3, PDE7A, KDM4C, ITGB3BP, PCGF5, ARPC4, ING1, LOC100507002, AURKB, PAN3-AS1, LOC728752, TMSB4X, WIPF1, FMNL3, LAMTOR3,
AURKAP1, SNRPD2, AGAP6, COX4I1, SNORD59B, OGFOD2, KLHDC1, KBTBD3, SNORD119, SDHA, NMD3, CLP1, SELENOT, RAB29, MICB, REST, CPSF4L, IFI16, ZNF441, MDH1B, WDR19, LOC100506544, TNKS, ENO4, TEDC1,
LAT2, LINC00539, FBXO43, MFAP1, PTRHD1, MATN1, RFESD, CFAP61, CLK4, ZNF273, RPS28, SHCBP1, ARIH2OS, ATXN3, TLDC2, ZNF614, LOC100506124, NT5C3A, DLGAP5, FCHO1, ATP8B5P, CWC25, FAM114A2, NCAPH, MIR4754,
ZBTB14, CSTF2, SNORA50C, CCDC146, EID2B, SNORA5C, RSL24D1, MYO1H, MIOS, SF3B5, MRPS9, SHMT2, LINC00987, TMEM232, ZNF546, UVRAG, C19orf38, KRABD5, MRPL18, PCNA-AS1, IFI30, MIR4721, UPB1, LRRC70, MIR3620,
PFN4, SNORA20, MFHAS1, SNORD14B, NANS, ZNF439, RBM26-AS1, LOC100652897, AP1B1, SEC24B-AS1, FOXO1, BUB3, ZNF749, COMMD3, RUVBL2, PIH1D1, ARHGEF6, SMPD2, ZNF564, SNORD84, LRRC37BP1, TLE3, SNHG21, MED11, ZNF846,
NOPCHAP1, NPIPB3, BTG2, VMA22, PSMA4, NOTCH4, MAT2B, RAD51AP1, ZNF184, DCP2, ZNF852, LOC283693, POLR1HASP, CHURC1, JMJD6, ORC5, SUCLG1, NPIPA1, DYNLT2, ZNF543, SLC35E3, TMED8, BOLA2, CENPW, ZRANB3,
SNORD24, FAM133B, PLAC8L1, AFMID, DOK1, MYCBP2, C16orf95, TMEM182, MTFP1, GMIP, RAPGEF2, GSKIP, MIR4639, PITHD1, GCDH, AGAP5, TBC1D10C, UPF3B, KMT5A, SYVN1, KIAA1328, TDP2, CMTM6, CTCF, RRN3,
TRIM59, KMT2E-AS1, BTBD18, POLA2, GLUD1, PCED1B, DHDH, HIRIP3, BRAP, TTLL11, ZSCAN22, HNRNPUL2, RPS18, H2AC15, EEF1AKMT1, CRADD, SLC7A5P2, ZNF791, KIF9, METTL25, MTHFD1L, STX8, SIGLEC10, PNP, CNOT2,
IFITM2, PIK3CD, PPAT, MPLKIP, PRR13, SNRNP25, UBE2N, SNORD18B, LOC100507554, HEXA-AS1, TSSK6, ZCCHC4, HSCB, GEMIN2P2, NDUFA11, METTL15, DNAJB14, RPL4, ACMSD, C3orf62, RASSF5, MSH4, MIR1244-1, PPP4C, LINC01311,
TRAF1, IKBKE-AS1, CIDECP1, PIN1, ATAD1, SNORA9, HROB, TBC1D19, TAP1, LOC100288798, KDM8, NELFA, UQCC4, CNFN, ARMH1, H2BC8, H2BC15, TAF8, RC3H1, PITPNA, CCT6A3P, RASAL2-AS1, DAPK2, SNORD16, WDTC1,
NRBF2, NDUFAF1, CFAP119, CEP135, RPAP2, PPIH, ENO1-AS1, EIF2S3, ESR2, GPR68, NCAPH2, FBXO8, CASP7, GUCA1B, CHCHD1, ATP5MC3, WDPCP, CAB39, KIAA0825, ABHD6, TSACC, PREB, UBR2, MOB4, ZGRF1,
POLR2G, ZNF799, ASPRV1, LINC00910, ITGB2, LYPLAL1, CIMAP1B, MIRLET7D, TEKT4P2, TATDN3, GHRL, RFC1, PLEKHG1, HPRT1, TAP2, ARID4A
